# AT1G68200 binding targets

Organism: Arabidopsis thaliana
Source: Plant Cistrome DAP-seq (O'Malley et al. 2016)
Assay: DAP-seq on PCR-amplified, unmethylated leaf genomic DNA
Peaks: 4777
Target rule: peak summit from 1,000 bp upstream to 200 bp downstream of the gene start

Genes with a peak near their start (1716):
4CL1, 4CL2, A/N-InvA, AAE14, AAO3, AATP1, ABCB13, ABCB26, ABCB3, ABCE3, ABCG14, ABCG31, ABCG5, ABCI13, ABCI17, ABCI20, ABI2, ACA1, ACA4, ACR11, ACR12, ACX4, ADC2, ADK, ADT6,
AER, AFP1, AFP3, AGC1.5, AGC1.7, AGL105, AGL42, AGL75, AGL89, AGL94, AGL99, AGP25, AGP41, AGT3, AHP2, ALA2, ALDH22A1, ALPHA-VPE, AMK2, ANTR2, AO, AOX2, AP19, APG5, APL1,
APL3, APS3, APT3, APTX, ARD3, ARFA1F, ARI9, ARLA1D, ARR9, ASE3, ASG3, ASL9, ASN1, AT1G01225, AT1G01540, AT1G03140, AT1G03150, AT1G03350, AT1G03515, AT1G03920, AT1G04000, AT1G05030, AT1G05380, AT1G05450, AT1G05660,
AT1G05970, AT1G05980, AT1G06000, AT1G06010, AT1G06030, AT1G06440, AT1G06450, AT1G06480, AT1G07040, AT1G07119, AT1G07190, AT1G07270, AT1G08050, AT1G08120, AT1G09195, AT1G09200, AT1G09520, AT1G10110, AT1G10580, AT1G10800, AT1G11050, AT1G11100, AT1G11110, AT1G11175, AT1G11380,
AT1G11410, AT1G11510, AT1G11520, AT1G12100, AT1G12244, AT1G12310, AT1G12451, AT1G12590, AT1G12960, AT1G13380, AT1G13880, AT1G13970, AT1G14210, AT1G14560, AT1G15150, AT1G15450, AT1G15590, AT1G15770, AT1G15890, AT1G16000, AT1G16500, AT1G16790, AT1G16870, AT1G17360, AT1G17490,
AT1G17520, AT1G18335, AT1G18415, AT1G18440, AT1G18460, AT1G18660, AT1G18950, AT1G19210, AT1G19450, AT1G19500, AT1G20100, AT1G20110, AT1G20270, AT1G20280, AT1G20500, AT1G20970, AT1G21327, AT1G21610, AT1G21680, AT1G22110, AT1G22190, AT1G22200, AT1G22600, AT1G23100, AT1G24159,
AT1G24485, AT1G25375, AT1G26490, AT1G26500, AT1G27520, AT1G27890, AT1G28007, AT1G28020, AT1G28030, AT1G28180, AT1G29120, AT1G29220, AT1G29250, AT1G30300, AT1G30515, AT1G30590, AT1G30630, AT1G30680, AT1G30814, AT1G30925, AT1G31460, AT1G31620, AT1G31772, AT1G32385, AT1G32920,
AT1G33350, AT1G33360, AT1G33430, AT1G33780, AT1G34040, AT1G34418, AT1G34630, AT1G34640, AT1G35220, AT1G35410, AT1G35435, AT1G35617, AT1G36942, AT1G42190, AT1G42480, AT1G44920, AT1G45150, AT1G45165, AT1G45230, AT1G45248, AT1G45332, AT1G45403, AT1G45545, AT1G47570, AT1G48160,
AT1G48170, AT1G48550, AT1G48750, AT1G48820, AT1G48960, AT1G48970, AT1G49330, AT1G49360, AT1G49570, AT1G49850, AT1G50410, AT1G50510, AT1G51355, AT1G51840, AT1G52710, AT1G52905, AT1G53250, AT1G53366, AT1G53370, AT1G53620, AT1G55590, AT1G56345, AT1G56350, AT1G56380, AT1G56385,
AT1G56690, AT1G57613, AT1G57700, AT1G57850, AT1G58090, AT1G59550, AT1G59722, AT1G59860, AT1G59865, AT1G59910, AT1G60370, AT1G60720, AT1G60750, AT1G61688, AT1G61960, AT1G61970, AT1G62270, AT1G62420, AT1G63170, AT1G63350, AT1G63550, AT1G63870, AT1G64430, AT1G64530, AT1G64610,
AT1G64760, AT1G64890, AT1G65240, AT1G65250, AT1G65720, AT1G65810, AT1G66510, AT1G66855, AT1G67450, AT1G67850, AT1G67860, AT1G68230, AT1G68680, AT1G68960, AT1G69800, AT1G70220, AT1G70450, AT1G70600, AT1G70620, AT1G70750, AT1G70790, AT1G70949, AT1G70950, AT1G71000, AT1G71460,
AT1G71470, AT1G71528, AT1G71680, AT1G71840, AT1G72160, AT1G72170, AT1G72510, AT1G72620, AT1G72860, AT1G73160, AT1G73440, AT1G73602, AT1G73920, AT1G74140, AT1G74250, AT1G74330, AT1G74860, AT1G75280, AT1G75730, AT1G75740, AT1G76600, AT1G77280, AT1G78560, AT1G78620, AT1G78640,
AT1G78760, AT1G78922, AT1G79160, AT1G80040, AT1G80060, AT1G80130, AT1G80245, AT1G80250, AT1G80530, AT1G80580, AT1G80831, AT1G80910, AT2G01010, AT2G01020, AT2G01021, AT2G01023, AT2G01060, AT2G01070, AT2G01090, AT2G01260, AT2G01554, AT2G01580, AT2G01780, AT2G02520, AT2G02610,
AT2G02970, AT2G03040, AT2G03560, AT2G04090, AT2G04280, AT2G04360, AT2G04380, AT2G04410, AT2G04420, AT2G04830, AT2G05720, AT2G06002, AT2G07213, AT2G07687, AT2G10260, AT2G14095, AT2G14110, AT2G14288, AT2G14289, AT2G14460, AT2G14860, AT2G14870, AT2G14878, AT2G14880, AT2G15020,
AT2G15910, AT2G16520, AT2G16750, AT2G16760, AT2G16980, AT2G17210, AT2G17320, AT2G17350, AT2G17360, AT2G17580, AT2G17670, AT2G18240, AT2G18520, AT2G18735, AT2G18740, AT2G19180, AT2G19340, AT2G19350, AT2G19710, AT2G19920, AT2G20110, AT2G20250, AT2G20805, AT2G21300, AT2G21340,
AT2G21430, AT2G21720, AT2G22201, AT2G22730, AT2G23650, AT2G23890, AT2G24310, AT2G24550, AT2G24650, AT2G25870, AT2G25964, AT2G26135, AT2G27180, AT2G27260, AT2G27330, AT2G27850, AT2G28450, AT2G28480, AT2G28620, AT2G28680, AT2G28710, AT2G29500, AT2G29510, AT2G29605, AT2G29679,
AT2G29770, AT2G29780, AT2G29810, AT2G29840, AT2G29850, AT2G29910, AT2G30320, AT2G30650, AT2G30942, AT2G30960, AT2G31141, AT2G31410, AT2G31981, AT2G32295, AT2G32820, AT2G32905, AT2G32910, AT2G32970, AT2G33280, AT2G33360, AT2G34123, AT2G34160, AT2G34450, AT2G34580, AT2G34820,
AT2G35075, AT2G35490, AT2G35605, AT2G35733, AT2G35736, AT2G35738, AT2G36485, AT2G36570, AT2G37000, AT2G37140, AT2G37240, AT2G37290, AT2G37540, AT2G37890, AT2G37950, AT2G37960, AT2G37990, AT2G38025, AT2G38255, AT2G38304, AT2G38350, AT2G38500, AT2G38646, AT2G38690, AT2G39390,
AT2G39400, AT2G39415, AT2G39420, AT2G39620, AT2G39640, AT2G39782, AT2G39790, AT2G39865, AT2G39870, AT2G40290, AT2G40580, AT2G40620, AT2G40630, AT2G40920, AT2G40960, AT2G41250, AT2G41445, AT2G41945, AT2G41970, AT2G42770, AT2G42780, AT2G42950, AT2G42955, AT2G43120, AT2G43270,
AT2G43320, AT2G44304, AT2G44600, AT2G44760, AT2G45023, AT2G45030, AT2G45260, AT2G45320, AT2G45540, AT2G45670, AT2G46040, AT2G46050, AT2G46170, AT2G46494, AT2G46540, AT2G47115, AT2G47350, AT2G47570, AT2G47640, AT3G01435, AT3G01660, AT3G02390, AT3G02690, AT3G02880, AT3G02890,
AT3G03100, AT3G03272, AT3G03280, AT3G03410, AT3G03420, AT3G04170, AT3G04360, AT3G04760, AT3G04780, AT3G04900, AT3G05390, AT3G05550, AT3G06210, AT3G06240, AT3G06320, AT3G06520, AT3G07025, AT3G07030, AT3G07140, AT3G07250, AT3G07310, AT3G07522, AT3G07920, AT3G08750, AT3G08762,
AT3G08780, AT3G08790, AT3G08880, AT3G09040, AT3G09050, AT3G09200, AT3G09280, AT3G09550, AT3G09585, AT3G09670, AT3G09720, AT3G09730, AT3G09760, AT3G10180, AT3G10190, AT3G10330, AT3G10980, AT3G11100, AT3G11110, AT3G11470, AT3G11690, AT3G11780, AT3G11800, AT3G11920, AT3G12130,
AT3G12470, AT3G12590, AT3G12840, AT3G12870, AT3G12955, AT3G13223, AT3G13224, AT3G13857, AT3G14380, AT3G14830, AT3G14860, AT3G14870, AT3G14880, AT3G15534, AT3G15548, AT3G15940, AT3G16060, AT3G16160, AT3G16200, AT3G16280, AT3G16600, AT3G17130, AT3G17710, AT3G17830, AT3G18230,
AT3G18250, AT3G18260, AT3G18957, AT3G18960, AT3G19515, AT3G19520, AT3G19810, AT3G19890, AT3G20300, AT3G20430, AT3G20870, AT3G21100, AT3G21680, AT3G21790, AT3G22510, AT3G22560, AT3G22770, AT3G23020, AT3G23170, AT3G23300, AT3G23660, AT3G24068, AT3G24070, AT3G24080, AT3G24120,
AT3G24516, AT3G24517, AT3G24710, AT3G24715, AT3G25120, AT3G25130, AT3G25727, AT3G25855, AT3G26560, AT3G26561, AT3G26580, AT3G26630, AT3G26730, AT3G26935, AT3G26990, AT3G27325, AT3G27900, AT3G28040, AT3G28193, AT3G28480, AT3G28550, AT3G28900, AT3G29180, AT3G29230, AT3G29790,
AT3G31350, AT3G31950, AT3G33293, AT3G33393, AT3G33494, AT3G36659, AT3G41761, AT3G41979, AT3G42160, AT3G42660, AT3G42780, AT3G43280, AT3G43520, AT3G43574, AT3G44235, AT3G44690, AT3G45200, AT3G45525, AT3G45540, AT3G45560, AT3G45620, AT3G45638, AT3G45740, AT3G45800, AT3G46540,
AT3G46760, AT3G47080, AT3G47341, AT3G47836, AT3G48080, AT3G48237, AT3G48240, AT3G48440, AT3G48900, AT3G49340, AT3G49540, AT3G50040, AT3G50390, AT3G50650, AT3G50651, AT3G50682, AT3G50850, AT3G50900, AT3G51950, AT3G52040, AT3G52060, AT3G52070, AT3G52640, AT3G52690, AT3G53320,
AT3G53330, AT3G53400, AT3G53402, AT3G54100, AT3G54130, AT3G54210, AT3G54400, AT3G54470, AT3G54740, AT3G54760, AT3G54910, AT3G54940, AT3G55170, AT3G55240, AT3G55780, AT3G55890, AT3G56290, AT3G56300, AT3G56570, AT3G56600, AT3G57680, AT3G57800, AT3G58200, AT3G58390, AT3G58430,
AT3G58980, AT3G59630, AT3G59640, AT3G59890, AT3G60200, AT3G60380, AT3G60480, AT3G60490, AT3G60897, AT3G60972, AT3G61100, AT3G61105, AT3G61160, AT3G62220, AT3G62780, AT3G62860, AT3G62890, AT3G63020, AT3G63290, AT4G00234, AT4G00238, AT4G00880, AT4G00990, AT4G01110, AT4G01735,
AT4G01740, AT4G01810, AT4G01910, AT4G01915, AT4G01930, AT4G01935, AT4G02110, AT4G02190, AT4G02310, AT4G02650, AT4G02715, AT4G02900, AT4G03020, AT4G03130, AT4G03135, AT4G03150, AT4G03830, AT4G04480, AT4G04601, AT4G04630, AT4G04670, AT4G05030, AT4G05040, AT4G05140, AT4G06479,
AT4G06688, AT4G08035, AT4G08230, AT4G08351, AT4G08760, AT4G09360, AT4G09530, AT4G09690, AT4G10330, AT4G10500, AT4G10750, AT4G10940, AT4G11350, AT4G11355, AT4G11670, AT4G11810, AT4G11870, AT4G11930, AT4G11990, AT4G12060, AT4G12450, AT4G12590, AT4G12600, AT4G13170, AT4G13200,
AT4G13210, AT4G14230, AT4G14251, AT4G14368, AT4G14520, AT4G14530, AT4G14615, AT4G14990, AT4G15165, AT4G15730, AT4G15830, AT4G15955, AT4G16140, AT4G16410, AT4G16442, AT4G16447, AT4G16748, AT4G16915, AT4G17070, AT4G17270, AT4G17990, AT4G18593, AT4G19390, AT4G19440, AT4G19770,
AT4G20080, AT4G20160, AT4G21720, AT4G22190, AT4G22530, AT4G22720, AT4G22800, AT4G22830, AT4G23000, AT4G23580, AT4G23880, AT4G23882, AT4G24530, AT4G25210, AT4G25610, AT4G26095, AT4G26400, AT4G26410, AT4G26480, AT4G26675, AT4G26680, AT4G26795, AT4G26800, AT4G26960, AT4G26965,
AT4G27350, AT4G27580, AT4G27654, AT4G28380, AT4G28690, AT4G29020, AT4G29250, AT4G29260, AT4G29310, AT4G29690, AT4G30000, AT4G30010, AT4G30230, AT4G30310, AT4G30320, AT4G30410, AT4G30750, AT4G30760, AT4G31020, AT4G31050, AT4G31170, AT4G31180, AT4G31830, AT4G32560, AT4G32670,
AT4G32900, AT4G32910, AT4G33180, AT4G33440, AT4G33540, AT4G34310, AT4G34690, AT4G34760, AT4G34960, AT4G35670, AT4G36270, AT4G36440, AT4G36700, AT4G36790, AT4G36860, AT4G36980, AT4G37240, AT4G37420, AT4G38250, AT4G38380, AT4G38820, AT4G38870, AT4G38932, AT4G38940, AT4G39170,
AT4G39195, AT4G39470, AT4G39550, AT4G39570, AT5G01030, AT5G01070, AT5G01760, AT5G02025, AT5G02280, AT5G02520, AT5G03000, AT5G03100, AT5G03220, AT5G03350, AT5G03400, AT5G03406, AT5G03550, AT5G03590, AT5G03600, AT5G03820, AT5G03830, AT5G04000, AT5G04020, AT5G04060, AT5G04610,
AT5G04750, AT5G05250, AT5G05657, AT5G05710, AT5G05720, AT5G05965, AT5G05985, AT5G06110, AT5G06120, AT5G07340, AT5G07580, AT5G08055, AT5G08391, AT5G09370, AT5G09443, AT5G09450, AT5G09620, AT5G09850, AT5G09975, AT5G09976, AT5G10070, AT5G10080, AT5G10190, AT5G10340, AT5G10680,
AT5G10700, AT5G10710, AT5G10960, AT5G11000, AT5G11490, AT5G11710, AT5G11870, AT5G11880, AT5G12040, AT5G13720, AT5G13760, AT5G14230, AT5G14260, AT5G14430, AT5G14480, AT5G14650, AT5G14980, AT5G15480, AT5G15620, AT5G15910, AT5G16130, AT5G16160, AT5G16170, AT5G16590, AT5G17000,
AT5G17070, AT5G17073, AT5G17090, AT5G17360, AT5G17440, AT5G17610, AT5G18150, AT5G18190, AT5G18200, AT5G18910, AT5G19090, AT5G19100, AT5G19230, AT5G19590, AT5G19630, AT5G19960, AT5G20580, AT5G21125, AT5G22450, AT5G22580, AT5G22590, AT5G22930, AT5G23110, AT5G23130, AT5G23460,
AT5G23470, AT5G24340, AT5G25070, AT5G25080, AT5G25570, AT5G26110, AT5G26290, AT5G26600, AT5G26670, AT5G26990, AT5G27770, AT5G27790, AT5G27800, AT5G27970, AT5G28463, AT5G28720, AT5G34780, AT5G35160, AT5G35170, AT5G35180, AT5G35688, AT5G37410, AT5G37420, AT5G37460, AT5G37530,
AT5G38060, AT5G38070, AT5G38212, AT5G38350, AT5G38590, AT5G39410, AT5G39645, AT5G39895, AT5G40250, AT5G40400, AT5G40410, AT5G40490, AT5G40670, AT5G41350, AT5G41670, AT5G41675, AT5G41992, AT5G42010, AT5G42220, AT5G42405, AT5G42610, AT5G42660, AT5G42785, AT5G43020, AT5G43310,
AT5G43403, AT5G43410, AT5G43530, AT5G43770, AT5G44265, AT5G44270, AT5G44320, AT5G44330, AT5G44940, AT5G45180, AT5G45775, AT5G46130, AT5G46380, AT5G46620, AT5G46630, AT5G46640, AT5G46990, AT5G47030, AT5G47306, AT5G47590, AT5G48270, AT5G48630, AT5G49040, AT5G49050, AT5G49640,
AT5G50220, AT5G50780, AT5G51190, AT5G51440, AT5G51530, AT5G51540, AT5G51560, AT5G51590, AT5G51730, AT5G51795, AT5G51830, AT5G52220, AT5G52670, AT5G52740, AT5G52882, AT5G53100, AT5G53140, AT5G53360, AT5G53592, AT5G54090, AT5G54540, AT5G54930, AT5G54970, AT5G55340, AT5G55670,
AT5G55840, AT5G55855, AT5G55960, AT5G55970, AT5G56260, AT5G56368, AT5G56730, AT5G56940, AT5G56990, AT5G57400, AT5G57567, AT5G57650, AT5G57655, AT5G58005, AT5G58210, AT5G58480, AT5G58490, AT5G58840, AT5G59060, AT5G59613, AT5G59616, AT5G59970, AT5G59990, AT5G60610, AT5G61490,
AT5G61540, AT5G61620, AT5G61680, AT5G61820, AT5G61830, AT5G62065, AT5G62560, AT5G62570, AT5G63290, AT5G63300, AT5G63460, AT5G63630, AT5G63640, AT5G64090, AT5G64450, AT5G64480, AT5G64490, AT5G64500, AT5G64540, AT5G64541, AT5G64550, AT5G64552, AT5G64600, AT5G64690, AT5G65005,
AT5G65130, AT5G65470, AT5G65550, AT5G65560, AT5G65820, AT5G65925, AT5G66120, AT5G66250, AT5G66470, AT5G66740, AT5G66770, AT5G66830, AT5G66910, AT5G67550, ATAF2, ATAN11, ATARCA, ATB BETA, ATCHX5, ATCS, ATE1, ATECP31, ATG3, ATHXK4, ATI2,
ATKDSA2, ATMAP4K ALPHA1, ATOEP16-4, AtPOT1a, ATRAD17, ATXR6, ATXRCC1, ATZW10, B160, BAG1, BAK1, BAM4, BEN1, BGAL9, BGLU45, BIL4, BIN2, BIOF, BLOS1, BRH1, BTF3, BUB3.1, bZIP52, BZO2H3, CAF1b,
CAM3, Cand7, CB5-E, CBF4, CCS, CDC20.5, CDC6, CDPK1, CESA1, CESA10, CHX19, CK1, CKI1, CKX7, CLE27, CLPP5, CLS, CNGC5, CNGC7, COBL7, COR413-PM2, CPK1, CPK22, Cpn60alpha2, CPN60B,
CPR5, cPT4, CPUORF7, CR88, CRCK2, CRK15, CRR3, CRY2, CRY3, CTF7, CYCD2;1, CYP702A8, CYP704A1, CYP705A21, CYP705A5, CYP716A1, CYP71B35, CYP76C2, CYP77A5P, CYP78A7, CYP86A4, CYP94B2, CYTC-2, D6PKL2, DAD2,
DAF1, DAG2, DAU2, DAZ1, DBR1, DDB2, DEG8, DET3, DGD1, DGR1, DHAR2, DHDPS1, DJ1A, DL1D, DMR6, DOF4.7, DOT1, DPB2, DPD1, DRL1, DRP3B, DSEL, EBF2, EBP, ECA4,
ECT4, EER4, eIF4E3, ELF8, emb1067, emb1187, emb1441, emb1473, emb1513, emb1688, EMB1691, EMB1789, EMB2761, EMB2786, EMB3111, ENGase85B, ENODL17, ENT1, ERF12, ERF13, ERF2, ESC, ESP4, ETC2, EXL3,
EXO70D3, EXPA17, FANCM, FBS4, FDM5, FER, Fes1C, Fh5, FH6, FIB2, FIO1, FLA15, FLA3, FLS2, FMN/FHY, FOLT1, FRA3, FU, FZL, GAE3, GAE4, GAMMA-H2AX, GASA5, GATA15, GCD1,
GCL1, GCP1, GCP2, GER1, GH9B18, GIP1, GLCAK, GLN1;4, GLR2.9, GLYI7, GONST1, GOS11, GPAT3, GPX6, GPX7, GPX8, GRF12, GS1, GSL04, GSO1, GSTT3, GSTU22, GSTZ1, GTE3, GTE7,
GYRB1, HAP2, HDA9, HDG12, hemb2, HINT4, HIT3, HOG1, HOS3-1, HR2, HSC70-1, HSD6, HSFA3, HSL1, HSP17.6A, HTA7, HUB1, HYP1, IAA14, IAA5, ICME-LIKE2, IDH-III, ILL2, IQD22, IQD6,
IRX1, ITPK1, JASON, JAZ10, JAZ4, JOSL, KAB1, KAC2, KAPP, KASI, KCO1, KCO2, KCS14, KIN10, KINESIN-12B, KIWI, KNAT4, KOM, KRP6, KUP5, KUP7, LACS7, LAP6, LBD14, LBD18,
LBD35, LCR10, LCR33, LCR9, LEP, Lhca5, LHT7, LIP1, LOH1, LON4, LOX1, LPP4, LPPepsilon1, LpxB, LRX2, LSU3, LZF1, MAC5B, MAKR4, MAN2, MAP70-2, MAPKKK21, MAPKKK6, MAPKKK7, MAX2,
MBD4, MBF1C, MC4, MCC1, MCM10, MCM2, MCM8, MDP40, MEE18, MEE49, MEE5, MEE51, MEF18, MEMB11, MES6, MFP2, MGT1, MGT7, MIND, MIR156h, MIR158b, MIR161, MIR162a, MIR166g, MIR171c,
MIR397a, MIR405d, MIR418, MIR447a, MIR866, mMDH1, MOT1, MPK3, MSH7, MSP2, MTPA2, MUB5, MYB24, MYB31, MYB3R-3, MYB43, MYB5, MYB80, MYBC1, NAC004, NAC006, NAC032, NAC058, NAC062, NADP-ME3,
NBR1, NDT2, NF-YA6, NF-YB3, NHL2, NIH, NIMIN-2, NIMIN1, NP2, NRAMP1, NRPB11, NRPB2, NRPB6B, NST-K1, NTMC2T2.1, NTMC2T5.1, NUDT21, OBE1, OFP9, ORA59, ORG4, ORP1C, OTP85, OVA2, PAB1,
PAP13, PAP24, PAP29, PAP6, PAPS2, PARC6, PBB2, PCNA2, PDC2, PDCB3, PDH-E1 ALPHA, PDLP4, PDR2, PDV2, PELPK2, PERK10, PERK4, PEX3-1, PFA-DSP5, PFK3, PGPS2, PHIP1, PHT1;8, PHT3;1, PHT4;3,
PI-4KBETA2, PI4K GAMMA 1, PID, PIF3, PIN1AT, PIP5K6, PIRL3, PMDH1, PME38, PMP22, PMT5, PNC2, PnsB2, POLD3, POLGAMMA1, PP2-A1, PP2AA3, PPa1, PPa2, PPa5, PPC3, PPL1, PPT2, PRA1.A2, PRA1.B2,
PREP1, PRF1, PRF3, PRMT7, PRPL28, PRSL1, PSAE-2, PSK2, PTAC2, PTAC3, PTF1, PUB12, PUM2, PUMP1, PYL5, QSOX2, QUA1, QUL1, QWRF6, RABA1e, RABE1c, RAD9, RALFL10, RALFL17, RALFL20,
RALFL22, RALFL24, RAN2, RBL3, RBP45B, RD19, RD20, RDR1, REME1, REN1, REP, RFC2, RFC3, RFNR2, RH1, RHB1A, RHM1, RHS17, RIPK, RKF2, RLF, RLK902, ROPGEF1, RPL18AA, RPS18C,
RPT5A, RRF, RRP4, RRTF1, RS27A, RSZ21, RTL2, RUP2, SARA1A, SARD1, SBP1, SCAMP2, SCAMP4, SCI1, SCL28, SCPL15, scpl48, SCPL49, SCR, SCRL19, SCRL22, SDH7, SFH12, SGP2, SGT,
SGT1B, SHA, SHV2, SIB2, SIGF, SKIP3, SKL2, SKP2B, SKS2, SMP1, SMT1, SNC1, SNF7.2, SNOR37-2, SOB3, SP1L3, SPD1, SPPL2, SQE6, SQS1, SR30, SR34a, SRF1, SRF3, SRO1,
SRPK4, SRS4, SS2, SS3, SSP, SSP5, STP4, STP6, STP7, STV1, SUA, SUC2, SUO, SUS2, SUS4, SVL4, SVR1, SWI3B, SWI3C, SYNC3, SYP131, SYTA, TAF12, TAR1, TAS3,
TBL2, TBL32, TBL38, TBL8, TCP11, TGA6, THO1, TIM44-1, TIP1;3, TIP5;1, TIR1, TLP2, TOM5, TOP3A, TOZ, TPP2, TPPC, TRANS11, TRB3, TRM14, TRM27, TRM9, TSK, TSO1, TTL,
TTL4, TUA4, TUF, U1A, UBC14, UBP22, UBP27, UBQ1, UGE2, UGT88A1, UMAMIT1, UMAMIT2, UMAMIT40, UPL1, UPL4, UPL7, VAMP728, VPS2.3, VPS20.2, VPS46.1, VSR2, WAKL1, WNK8, WPP2, WRKY35,
WRKY51, WRKY62, WRKY69, XCT, XK-2, XLG1, XPB2, XTH20, XYP1, YSL5, YY1, ZCF61, ZF2, ZFP5, ZIP4, ZIP7

Family: C3H
Product: Zinc finger C-x8-C-x5-C-x3-H type family protein
GEO sample: GSM1925264
